Curated Gene Ontology annotations of one organism
Evidence codes: ISS sequence or structural similarity

mitochondrial electron transport, NADH to ubiquinone (biological process, GO:0006120)
- MT-ND2 (NADH-ubiquinone oxidoreductase chain 2): involved in, ISS

mitochondrial respiratory chain complex I assembly (biological process, GO:0032981)
- MT-ND2: involved in, ISS

NADH dehydrogenase (ubiquinone) activity (molecular function, GO:0008137)
- MT-ND2: enables, ISS

mitochondrial inner membrane (cellular component, GO:0005743)
- MT-ND2: located in, ISS

Organism: Myosorex kihaulei
